EPILEPSY, CHILDHOOD ABSENCE, 1
Homo sapiens, DisGeNET, all sources

UMLS: C1838604
Class: Disease or Syndrome

Score 0.3 or more (6):
GABRB3, GABRA1, GABRG2, SLC2A1, JRK, CACNA1H
